microRNA set: epididymis development (GO:1905867)
Species: Rattus norvegicus
Database: miEAA, GO Annotations indirect mature

microRNAs (2):
rno-miR-1-3p, rno-miR-200a-3p
